MHF1 (Saccharomyces cerevisiae): relations recorded in curated interaction databases

MHF1 interacts with CNN1 (BioGRID) [PMID 22561346]; MHF2 (IntAct/BioGRID) [PMID 22325783, 22561346, 22696213, 26966246]; NAB2 (BioGRID) [PMID 19840948]; SMC5 (BioGRID) [PMID 25956905].